Organism: Homo sapiens
Source: MSigDB 2026.2.Hs, GO molecular function

Members (134):
- AADAT (aminoadipate aminotransferase)
- ABAT (4-aminobutyrate aminotransferase)
- ABCA4 (ATP binding cassette subfamily A member 4)
- ACACB (acetyl-CoA carboxylase beta)
- ACCS (1-aminocyclopropane-1-carboxylate synthase homolog (inactive))
- ACCSL (1-aminocyclopropane-1-carboxylate synthase homolog (inactive) like)
- ADH4 (alcohol dehydrogenase 4 (class II), pi polypeptide)
- ADH7 (alcohol dehydrogenase 7 (class IV), mu or sigma polypeptide)
- AFM (afamin)
- AGXT (alanine--glyoxylate aminotransferase)
- AGXT2 (alanine--glyoxylate aminotransferase 2)
- ALAS1 (5'-aminolevulinate synthase 1)
- ALAS2 (5'-aminolevulinate synthase 2)
- ALB (albumin)
- ALDH1A2 (aldehyde dehydrogenase 1 family member A2)
- CBLIF (cobalamin binding intrinsic factor)
- CBS (cystathionine beta-synthase)
- CD320 (CD320 molecule)
- CISD1 (CDGSH iron sulfur domain 1)
- CSAD (cysteine sulfinic acid decarboxylase)
- CTH (cystathionine gamma-lyase)
- CYP27C1 (cytochrome P450 family 27 subfamily C member 1)
- CYP2R1 (cytochrome P450 family 2 subfamily R member 1)
- CYP2W1 (cytochrome P450 family 2 subfamily W member 1)
- DDC (dopa decarboxylase)
- DHFR (dihydrofolate reductase)
- DHFRP1 (dihydrofolate reductase pseudogene 1)
- DHTKD1 (dehydrogenase E1 and transketolase domain containing 1)
- EGLN1 (egl-9 family hypoxia inducible factor 1)
- EGLN2 (egl-9 family hypoxia inducible factor 2)
- EGLN3 (egl-9 family hypoxia inducible factor 3)
- ENSG00000274276
- ETNPPL (ethanolamine-phosphate phospho-lyase)
- FASN (fatty acid synthase)
- FOLR1 (folate receptor alpha)
- FOLR2 (folate receptor beta)
- FOLR3 (folate receptor gamma)
- FTCD (formimidoyltransferase cyclodeaminase)
- FTCDNL1 (formiminotransferase cyclodeaminase N-terminal like)
- GAD1 (glutamate decarboxylase 1)
- GAD2 (glutamate decarboxylase 2)
- GADL1 (GAD like acidic amino acid decarboxylase 1)
- GC (GC vitamin D binding protein)
- GCAT (glycine C-acetyltransferase)
- GGCX (gamma-glutamyl carboxylase)
- GLDC (glycine decarboxylase)
- GOT1 (glutamic-oxaloacetic transaminase 1)
- GOT1L1 (glutamic-oxaloacetic transaminase 1 like 1)
- GOT2 (glutamic-oxaloacetic transaminase 2)
- GPT (glutamic--pyruvic transaminase)
- GPT2 (glutamic--pyruvic transaminase 2)
- HACL1 (2-hydroxyacyl-CoA lyase 1)
- HACL2 (2-hydroxyacyl-CoA lyase 2)
- HDC (histidine decarboxylase)
- HLCS (holocarboxylase synthetase)
- KYAT1 (kynurenine aminotransferase 1)
- KYAT3 (kynurenine aminotransferase 3)
- KYNU (kynureninase)
- LRAT (lecithin retinol acyltransferase)
- MCCC1 (methylcrotonyl-CoA carboxylase subunit 1)
- MMAB (metabolism of cobalamin associated B)
- MMUT (methylmalonyl-CoA mutase)
- MOCOS (molybdenum cofactor sulfurase)
- MTARC1 (mitochondrial amidoxime reducing component 1)
- MTARC2 (mitochondrial amidoxime reducing component 2)
- MTHFS (methenyltetrahydrofolate synthetase)
- MTR (5-methyltetrahydrofolate-homocysteine methyltransferase)
- NFS1 (NFS1 cysteine desulfurase)
- NPC1L1 (NPC1 like intracellular cholesterol transporter 1)
- OAT (ornithine aminotransferase)
- OGDH (oxoglutarate dehydrogenase)
- OGDHL (oxoglutarate dehydrogenase L)
- OGFOD1 (2-oxoglutarate and iron dependent oxygenase domain containing 1)
- OGFOD2 (2-oxoglutarate and iron dependent oxygenase domain containing 2)
- OGFOD3 (2-oxoglutarate and iron dependent oxygenase domain containing 3)
- OPN3 (opsin 3)
- OPN4 (opsin 4)
- OPN5 (opsin 5)
- P3H1 (prolyl 3-hydroxylase 1)
- P3H2 (prolyl 3-hydroxylase 2)
- P3H3 (prolyl 3-hydroxylase 3)
- P4HA1 (prolyl 4-hydroxylase subunit alpha 1)
- P4HA2 (prolyl 4-hydroxylase subunit alpha 2)
- P4HA3 (prolyl 4-hydroxylase subunit alpha 3)
- P4HTM (prolyl 4-hydroxylase, transmembrane)
- PANK3 (pantothenate kinase 3)
- PC (pyruvate carboxylase)
- PCCA (propionyl-CoA carboxylase subunit alpha)
- PDXDC1 (pyridoxal dependent decarboxylase domain containing 1)
- PDXDC2P-NPIPB14P (PDXDC2P-NPIPB14P readthrough, transcribed pseudogene)
- PDXK (pyridoxal kinase)
- PHYH (phytanoyl-CoA 2-hydroxylase)
- PHYKPL (5-phosphohydroxy-L-lysine phospho-lyase)
- PLOD1 (procollagen-lysine,2-oxoglutarate 5-dioxygenase 1)
- PLOD2 (procollagen-lysine,2-oxoglutarate 5-dioxygenase 2)
- PLOD3 (procollagen-lysine,2-oxoglutarate 5-dioxygenase 3)
- PLPBP (pyridoxal phosphate binding protein)
- PNPO (pyridoxamine 5'-phosphate oxidase)
- PSAT1 (phosphoserine aminotransferase 1)
- PYGB (glycogen phosphorylase B)
- PYGL (glycogen phosphorylase L)
- PYGM (glycogen phosphorylase, muscle associated)
- RBP1 (retinol binding protein 1)
- RBP2 (retinol binding protein 2)
- RBP3 (retinol binding protein 3)
- RBP4 (retinol binding protein 4)
- RGR (retinal G protein coupled receptor)
- RHO (rhodopsin)
- RLBP1 (retinaldehyde binding protein 1)
- SCLY (selenocysteine lyase)
- SDS (serine dehydratase)
- SDSL (serine dehydratase like)
- SEC14L2 (SEC14 like lipid binding 2)
- SGPL1 (sphingosine-1-phosphate lyase 1)
- SHMT1 (serine hydroxymethyltransferase 1)
- SHMT2 (serine hydroxymethyltransferase 2)
- SLC19A1 (solute carrier family 19 member 1)
- SPTLC1 (serine palmitoyltransferase long chain base subunit 1)
- SPTLC2 (serine palmitoyltransferase long chain base subunit 2)
- SPTLC3 (serine palmitoyltransferase long chain base subunit 3)
- SRR (serine racemase)
- TAT (tyrosine aminotransferase)
- TCN1 (transcobalamin 1)
- TCN2 (transcobalamin 2)
- THNSL2 (threonine synthase like 2)
- TKT (transketolase)
- TKTL1 (transketolase like 1)
- TKTL2 (transketolase like 2)
- TPK1 (thiamin pyrophosphokinase 1)
- TTPA (alpha tocopherol transfer protein)
- TYMS (thymidylate synthetase)
- UBB (ubiquitin B)
- UROS (uroporphyrinogen III synthase)
- VDR (vitamin D receptor)

Gene list: GOMF_VITAMIN_BINDING
vitamin binding
Exact source: GO:0019842
